acrosomal vesicle
Homo sapiens, Harmonizome dataset GO Cellular Component Annotations 2025

A structure in the head of a spermatozoon that contains acid hydrolases, and is concerned with the breakdown of the outer membrane of the ovum during fertilization. It lies just beneath the plasma membrane and is derived from the lysosome. (Gene Ontology, GO_0001669)

Link: http://amigo.geneontology.org/amigo/term/GO:0001669
Set type: cellular component
Association: gene-cellular component associations from curated gene annotations
Measurement: association by literature curation

Genes (73):
TCP11X2 SPAG17 GLIPR1L1 CFAP119 PATE4 SPACDR DYNLT4 IZUMO1 CABS1 ZPBP SLC9A8 TMPRSS12 CT55 SPACA5 ACTL9 SPACA7 CFAP65 CCDC136 SPAM1 KNL1 HYAL3 SPAG6 OSBP2 SEPTIN14 RAB6A
TEKT3 ACRBP PCSK4 ZPBP2 LRGUK MROH2B FAM209B TMEM95 SPACA9 SPATA1 VPS13B CXADR SPACA3 RAB2B CATSPER4 VDAC2 LYZL4 IQUB LY6K SPESP1 IFT20 ACTRT1 PRKCA PLA2G10 CATSPER3
TEX101 SCNN1A IQCF1 FAM170B CCDC62 ENKUR SPACA1 TCP11X1 PRSS55 IL4I1 FAM220A TCP11 TRIM36 SPINK2 PRSS37 ACTL7A KIAA1210 DKKL1 DPEP3 TMEM210 SERPINA5 PPFIA3 LYZL6
